# positive regulation of microtubule polymerization (GO:0031116)

Organism: Mus musculus
Source: miEAA, GO Annotations indirect mature

microRNAs (72):
- mmu-miR-709
- mmu-miR-340-5p
- mmu-miR-1946a
- mmu-miR-143-3p
- mmu-miR-17-5p
- mmu-miR-101a-3p
- mmu-miR-136-5p
- mmu-miR-466p-3p
- mmu-miR-1b-5p
- mmu-miR-222-3p
- mmu-miR-425-5p
- mmu-miR-1192
- mmu-miR-132-3p
- mmu-miR-546
- mmu-miR-3082-5p
- mmu-miR-3572-3p
- mmu-miR-503-5p
- mmu-miR-3089-5p
- mmu-miR-3057-3p
- mmu-miR-322-5p
- mmu-miR-143-5p
- mmu-miR-297a-5p
- mmu-miR-221-3p
- mmu-miR-129-1-3p
- mmu-miR-7b-5p
- mmu-miR-759
- mmu-miR-466b-3p
- mmu-miR-363-5p
- mmu-miR-1946b
- mmu-miR-290a-5p
- mmu-miR-34b-5p
- mmu-miR-148a-3p
- mmu-miR-876-5p
- mmu-miR-301b-3p
- mmu-miR-9-5p
- mmu-miR-26a-5p
- mmu-miR-449b
- mmu-miR-34a-5p
- mmu-miR-146a-5p
- mmu-miR-195a-5p
- mmu-miR-449c-5p
- mmu-miR-692
- mmu-miR-129-2-3p
- mmu-miR-15a-5p
- mmu-miR-495-3p
- mmu-miR-5135
- mmu-miR-712-5p
- mmu-miR-19b-3p
- mmu-miR-1955-3p
- mmu-miR-539-5p
- mmu-miR-1894-5p
- mmu-miR-30e-5p
- mmu-miR-124-3p
- mmu-miR-298-5p
- mmu-miR-207
- mmu-miR-144-3p
- mmu-miR-223-3p
- mmu-miR-1199-5p
- mmu-miR-466m-3p
- mmu-miR-16-5p
- mmu-miR-34c-5p
- mmu-miR-101b-3p
- mmu-miR-706
- mmu-miR-203-3p
- mmu-miR-188-3p
- mmu-miR-292a-5p
- mmu-miR-449a-5p
- mmu-miR-1195
- mmu-miR-466o-3p
- mmu-miR-466c-3p
- mmu-miR-15b-5p
- mmu-miR-324-3p
